Organism: Homo sapiens
Source: miEAA, miRPathDB GO Biological process mature

microRNAs (11):
- hsa-miR-126-3p
- hsa-miR-141-3p
- hsa-miR-153-3p
- hsa-miR-200c-3p
- hsa-miR-3129-3p
- hsa-miR-3201
- hsa-miR-429
- hsa-miR-448
- hsa-miR-451a
- hsa-miR-4791
- hsa-miR-5583-5p

microRNA set: regulation of postsynapse organization
